# Usf1 (upstream transcription factor 1) (part 1 of 2)

Organism: Mus musculus
Source: UniBind robust binding sites
Method: ChIP-seq peaks with a well-placed motif match, within 1000 bases of a transcription start site; from most of the collection's experiments

Genes with a site, most supported first (5375):
Atp6v1h, ENSMUSG00000097797, Adhfe1, Lactb2, Ly96, Lmbrd1, Phf3, Bag2, Imp4, Vma22, Arhgef4, Smim39, Fam168b, Tmem131, Rev1, Gm16894, ENSMUSG00000041878, Tgfbrap1, Tpp2, Poglut2, Bivm, Nabp1, Gm31812, Gls, Stk17b,
Hspd1, Hspe1, Fzd7, Cyp20a1, Ccnyl1, 2810408I11Rik, Atic, Tmem169, Pecr, Cyp27a1, Cnppd1, Retreg2, Abcb6, Dnpep, Stk11ip, Cul3, Mff, ENSMUSG00000097564, Armc9, Gigyf2, Neu2, Hjurp, Trpm8, Scly, Hdac4,
Capn10, Septin2, Hdlbp, Sept2, Farp2, Dtymk, Kdsr, Ralb, Gm27184, Tmem185b, Dbi, 3110009E18Rik, Ubxn4, Pfkfb2, Gm29427, Pigr, Zbed6, Zc3h11a, Gm8618, Ptprv, Glrx2, Pla2g4a, Gm38238, Arpc5, Rgl1,
Dhx9, Rnasel, C230024C17Rik, Stx6, Tor1aip2, Mettl13, Vamp4, Prrc2c, Tada1, Pogk, Hsd17b7, 3110045C21Rik, Pfdn2, Nit1, Parp1, Sde2, Pycr2, Degs1, ENSMUSG00000102234, Aida, Brox, Rab3gap2, Gm38155, D730003I15Rik, Nek2,
Gm38037, Akap12, Zbtb2, Rmnd1, Dcph1, Fbxo5, Fbxo30, ENSMUSG00000097007, Utrn, Fuca2, Abracl, Tnfaip3, Gm5420, Tbpl1, LOC139637970, Rnf146, Gm30698, Hdac2, Mfsd4b3-ps, Zbtb24, Cd164, Afg1l, Snx3, Ostm1, Bend3,
Atg5, Hsf2, 4930467K11Rik, Gcc2, Ranbp2, Micu1, Ppa1, Supv3l1, 4930507D05Rik, Vps26a, Ccar1, Hnrnph3, Pbld2, Sirt1, Ctnna3, Nrbf2, Gm49454, Egr2, Ddt, Gstt2, Sumo3, Gm49325, Trappc10, Cstb, Pdxk,
Hacl2, Plpp2, Bsg, Gm25794, Ptbp1, E130317F20Rik, Cbarp, Fam174c, Dazap1, Mex3d, Atp8b3, Klf16, Csnk1g2, Mknk2, Tmprss9, Sgta, Map2k2, Pias4, Eef2, Zfr2, Dohh, Nfic, Sirt6, Gm4924, Uqcc6,
Hcfc2, Washc4, Prdm4, Fbxo7, ENSMUSG00000097692, Utp20, Ikbip, Apaf1, Mir1931, Mir7688, Socs2, 5730420D15Rik, Atp2b1, ENSMUSG00000112082, Gm34983, Ccdc59, Mettl25, Osbpl8, Nap1l1, Tbc1d15, Rab21, ENSMUSG00000112301, Tmem19, Slc35e3, Cand1,
Gns, Tbk1, Kics2, Rxylt1, Usp15, ENSMUSG00000099088, Gm4129, Cdk4, Dtx3, F420014N23Rik, Pip4k2c, Nab2, ENSMUSG00000040195, Spryd4, Cnpy2, Cs, Coq10a, Bloc1s1, Rnf185, 8430429K09Rik, Morc2a, Tug1, 4921536K21Rik, Dusp18, Slc35e4,
Tcn2, Urgcp, Ube2d-ps, Nudcd3, A730071L15Rik, Ogdh, ENSMUSG00000084280, Snhg15, Snora9, Ccm2, Gm24000, Ppp3r1, Sertad2, ENSMUSG00000085772, Hbq1b, Hbq1a, Npm1, Pank3, Rnf145, Zfp62, Canx, Rufy1, Sec24a, Xtbd1, Ube2b,
Gm12204, Vdac1, Hspa4, Aff4, Rad50, Mir7671, Fnip1, Anxa6, Slc36a1, Larp1, Flcn, ENSMUSG00000087249, Pemt, Tom1l2, Drc3, Gid4, Atpaf2, Top3a, Smcr8, Shmt1, Tmem11, Natd1, Aldh3a2, B9d1, ENSMUSG00000060808,
Akap10, Trpv2, Tvp23b, Glp2r, Ndel1, Per1, Rnf227, Eif4a1, Cluh, Rpa1, Smyd4, Wdr81, Mir22hg, Tlcd3a, Rpl23a, ENSMUSG00000065676, Poldip2, Vma12, Zfp207, Lig3, Gm11423, AA465934, Synrg, Tada2a, Aatf,
Dhrs11, 4930502E09Rik, Myo19, Pigw, Usp32, Med13, Cltc, Dhx40, Utp18, Mbtd1, Nme2, Nme1, Nme1-nme2, B230206L02Rik, Acsf2, Mrpl27, Eme1, Kat7, Gm11520, Fam117a, Gm11521, Atp5mc1, Pnpo, Tbkbp1, Kpnb1,
Cwc25, Snora21, Rpl23, Rpl19, Mien1, Gm12352, Nr1d1, Rara, Eif1, Naglu, Mlx, Plekhh3, Psme3, Vat1, Dusp3, Cfap97d1, G6pc3, Hdac5, Mir8101, Ubtf, Grn, Ccdc43, Eftud2, Dnaaf19, Plekhm1,
Kansl1, Ace, Dcaf7, Snord104, Gm22711, ENSMUSG00000105884, Cep95, Ddx5, Bptf, Nol11, Gna13, Gm11696, Wipi1, Slc39a11, Slc25a19, Tsen54, Galk1, Wbp2, Acox1, Ten1, Srp68, Mfsd11, Srsf2, Septin9, ENSMUSG00000054418,
Tnrc6c, Tmc6, Lgals3bp, Gaa, Sgsh, Slc26a11, Mir1932, Rnf213, 0610009L18Rik, Actg1, Slc25a10, ENSMUSG00000086929, Mcrip1, Mafg, Aspscr1, Dcxr, Fasn, Ogfod3, Hexd, Narf, Foxk2, Fn3k, Qtgal, Asxl2, 1110002L01Rik,
Ldah, ENSMUSG00000112694, Hs1bp3, Laptm4a, Odc1, Gm22748, Klf11, Kidins220, ENSMUSG00000113774, Adi1, Hbp1, Prkar2b, Nampt, Atxn7l1, Dnajb9, Mir5627, Cfl2, ENSMUSG00000113209, Fbxo33, Klhl28, Togaram1, Prpf39, Gm3086, Timm9, 2700049A03Rik,
Ppm1a, Hif1a, Mthfd1, Gm47525, Zbtb25, Zbtb1, Max, Rdh11, Rad51b, Zfyve26, Actn1, Aldh6a1, Lin52, Abcd4, Tmed10, Gm47819, Batf, Cipc, Adck1, Gm5655, Gtf2a1, Foxn3, 1700064M15Rik, Gm10432, Atxn3,
Lgmn, Btbd7, Gm45777, Gskip, Papola, Ccnk, Setd3, Ppp2r5c, Dync1h1, Gm35558, Eif5, Trmt61a, Inf2, ENSMUSG00000103898, Gdi2, Net1, Pitrm1, Mtr, Gpr137b-ps, Vps41, Gm47076, Psmg4, Cdyl, Rreb1, Ssr1,
Pak1ip1, A730081D07Rik, Gm33195, Dtnbp1, ENSMUSG00000097375, ENSMUSG00000095214, Spin1, Gadd45g, Rnf44, Rab24, Mxd3, Hnrnpk, Rmi1, ENSMUSG00000102282, 1700024I08Rik, Zfp367, Gm47513, Cdk20, ENSMUSG00000113696, Zfp708, Zfp455, Zfp729b, Zfp729a, ENSMUSG00000114923, Mrpl36,
Slc12a7, Tppp, Erap1, Rfesd, Cetn3, ENSMUSG00000097793, Ccnh, ENSMUSG00000089940, Atg10, Jmy, Hexb, Tnpo1, Slc30a5, Srek1, Adamts6, Depdc1b, ENSMUSG00000090358, Mtrex, Dhx29, Snx18, Nnt, ENSMUSG00000116207, Il3ra, Nr1d2, Saysd1,
Chchd1, ENSMUSG00000097577, Zswim8, Ap3m1, Adk, Vdac2, Comtd1, A430057M04Rik, Gm26660, Slmap, Dennd6a, Prkcd, Pbrm1, Gnl3, Ogdhl, Ercc6, Mapk8, Prxl2a, Gmfb, Atg14, Ktn1, Parp2, Rpph1, Osgep, Apex1,
Pip4p1, Supt16, ENSMUSG00000097533, Dcaf11, ENSMUSG00000053588, Irf9, Lats2, Gm49361, Rcbtb1, Kpna3, Spryd7, Dleu2, ENSMUSG00000102151, Rnaseh2b, Ints6, Ctsb, Bnip3l, ENSMUSG00000098365, Kctd9, Cdca2, Rhobtb2, Pdlim2, Slc39a14, Polr3d, Mir320,
Zc3h13, Gpalpp1, Nufip1, Akap11, Sugt1, ENSMUSG00000088971, Cln5, Fbxl3, Dzip1, Rimoc1, Gm2093, Spef2, Tars1, Sub1, Retreg1, Mtdh, ENSMUSG00000115127, Gm15940, Ubr5, Gm49312, Gm8705, ENSMUSG00000115009, Atp6v1c1, Slc25a32, Dcaf13,
Utp23, Derl1, 9130401M01Rik, Gm36617, Washc5, Nsmce2, ENSMUSG00000098308, Cyrib, Phf20l1, St3gal1, Ago2, Ptp4a3, Top1mt, Zc3h3, Pycr3, Plec, Adck5, Zftraf1, Gpt, Slc33a2, Txn2, Foxred2, C1qtnf6, Gcat, Pla2g6,
Maff, Josd1, Cbx6, Npcd, Atf4, Gm23220, Xpnpep3, St13, Ep300, ENSMUSG00000103520, Tef, Smdt1, Gm20324, Nup50, Pim3, Sco2, Chkb, ENSMUSG00000079242, Gm44502, C230037L18Rik, Yaf2, Pus7l, Irak4, Slc38a2, Rapgef3,
Ccnt1, ENSMUSG00000091050, Fkbp11, Rhebl1, Larp4, ENSMUSG00000100084, Dip2b, Atf1, Dazap2, ENSMUSG00000097093, Eif4b, Itgb7, Rarg, Slc61a1, Espl1, Gm49479, Map3k12, Hoxc10, Hoxc5, Mir615, Hoxc4, Gm10830, ENSMUSG00000101356, Hnrnpa1, Copz1,
Naa60, Gm20695, Coro7, Cdip1, Ubald1, Glyr1, Ubn1, Nagpa, Alg1, Pmm2, Tmem186, Hapstr1, Snn, Rsl1d1, 2610020C07Rik, Rrn3, Mpv17l, Pdxdc1, Marf1, Mir484, Snap29, Pi4ka, Klhl24, Eif2b5, Eif4g1,
Vps8, Dnajb11, Tbccd1, 9030404E10Rik, Hes1, Atp13a3, Acap2, Bdh1, Dlg1, Tfrc, Tnk2, Rubcn, Lmln, Hspbap1, Parp9, Dtx3l, Eaf2, Golgb1, Gm49599, Lrrc58, Poglut1, Gm49737, Naa50, Atp6v1a, Rmp64,
Atg3, Slc35a5, Abhd10, Zbtb11, Riox2, D16Ertd472e, Usp16, Bach1, Synj1, Rcan1, Runx1, ENSMUSG00000097768, Chaf1b, Zbtb21, Serac1, Gtf2h5, Tulp4, Tagap1, T2, Qki, Igf2r, ENSMUSG00000089525, Pdcd2, Zfp994, Gm7072,
Hcfc1r1, Thoc6, Amdhd2, Atp6v0c, Tbc1d24, Rps2, Snora64, Snora78, ENSMUSG00000090101, Hagh, Fahd1, Telo2, Clcn7, Tsr3, Gnptg, Stub1, Dusp1, Atp6v0e, Crebrf, Bnip1, Gm17382, Cuta, Ggnbp1, Mtch1, Pim1,
Ccdc167, ENSMUSG00000117434, ENSMUSG00000118119, Wdr4, Gm50103, Ndufv3, Pknox1, ENSMUSG00000093323, Gm50455, ENSMUSG00000088406, Cyp4f17, Zfp871, ENSMUSG00000091968, Cyp4f41-ps, Zfp472, Supt3, Slc35b2, F630040K05Rik, Abcc10, Zfp318, Dnph1, Mrpl2, Klc4, Cnpy3, Taf8,
Tomm6, Tomm6os, Foxp4, Gm37173, Tbc1d5, Rab5a, Sgo1, Chaf1a, Ubxn6, Mydgf, Ticam1, Kdm4b, Ptprs, Micos13, Lonp1, Alkbh7, Gtf2f1, ENSMUSG00000109739, Khsrp, Vapa, Rab31, Ralbp1, Gm49871, ENSMUSG00000117335, Ankrd12,
Washc1, Ddx11, Myl12a, Gm49909, Lpin2, Wdr43, ENSMUSG00000117637, Ypel5, Gm50020, Atl2, Map4k3, ENSMUSG00000054957, Thumpd2, Eml4, Lrpprc, Socs5, Ttc7, 4833418N02Rik, Arhgap12, Kif5b, ENSMUSG00000117519, Epc1, Mir1893, Gm28529, Rmc1,
Osbpl1a, Taf4b, Trappc8, Mapre2, ENSMUSG00000086287, Slc25a46, ENSMUSG00000092124, Ammecr1l, Fam13b, Hspa9, Matr3, Cystm1, Ankhd1, ENSMUSG00000103081, Diaph1, Gnpda1, Tcerg1, Srfbp1, Snx2, Gm19466, Cep120, Gm4221, Lmnb1, Dctn4, Ndst1,
Slc26a2, ENSMUSG00000093026, Mir378a, Sec11c, Prelid3a, Seh1l, Gm26910, Mbd1, Acaa2, ENSMUSG00000088689, Gm23119, Dym, Smad7, Gm20544, Smad2, Pias2, Atp5f1a, Haus1, ENSMUSG00000087838, Epg5, Adnp2, Slc66a2, Gm50209, Ctdp1, Cndp2,
Tcirg1, Pcx, Lrfn4, Rbm4b, LOC132660285, Mus81, Snx32, Kat5, Scyl1, Arl2, Prdx5, Trmt112, Esrra, Vegfb, Naa40, Spindoc, ENSMUSG00000099923, Taf6l, Ubxn1, B3gat3, Fth1, Rab3il1, Fads1, Fen1, Tmem258,
Ddb1, Tkfc, Vps37c, Ms4a10, Patl1, 1110059E24Rik, Abhd17b, Rcl1, A930007I19Rik, Ric1, Acta2, Kif20b, Blnk, Mms19, Ubtd1, Hoga1, Avpi1, Hps1, Gm16244, Got1, ENSMUSG00000118236, Slf2, Mrpl43, Twnk, Lzts2,
Fbxw4, Pitx3, Cuedc2, Slc68a1, Arl3, Sfxn2, Cnnm2, Neurl1a, Smndc1, ENSMUSG00000117768, Smc3, Gm50402, Ccdc186, Fhip2a, B230217O12Rik, Cacul1, ENSMUSG00000092655, Eif3a, Rpp38, Meig1, Fam107b, Sec61a2, ENSMUSG00000085818, Gm10857, Gm37851,
Gm37975, Ankrd16, Fbh1, Arl5b, Nsun6, Mllt10, Commd3, Bmi1, Otud1, Pnpla7, Mrpl41, Dpp7, Uap1l1, Qsox2, Egfl7, Gm20532, Snora17, Surf2, Surf1, Tsc1, Ak8, Spaca9, Coq4, Trub2, Odf2,
Set, Tbc1d13, Nup188, Dolk, Crat, Ptpa, Usp20, Ass1, Fubp3, Golga2, Swi5, Ptges2, Dpm2, St6galnac6, Mvb12b, Ttll11, Mrrf, Rbm18, Rc3h2, Rabgap1, Strbp, Wdr38, ENSMUSG00000085755, Arhgap15, Orc4,
Mbd5, Wdsub1, Metap1d, Atf2, Lnpk, ENSMUSG00000087205, Gm28230, Hoxd4, Hnrnpa3, Gm24574, Nckap1, Selenoh, Slc43a1, Fnbp4, Mtch2, Ckap5, Arhgap1, Zfp408, Ext2, Commd9, Caprin1, Depdc7, Slc12a6, Rpusd2, Ppp1r14d,
Chac1, Mapda, Sord, Spata5l1, Trpm7, Ciao1, Tmem127, Slc20a1, Gm56350, Gm25703, Nop56, Snord110, Vps16, Pced1a, Adissp, ENSMUSG00000087405, Slc23a2, Gm14051, Cds2, Crls1, Gm14104, Tasp1, Kif16b, Snx5, Mgme1,
Kat14, Pet117, Dtd1, Nanp, Tbc1d20, Mapre1, E2f1, Ncoa6, Cpne1, Rbm12, Gm28036, Phf20, Cnbd2, Scand1, Dsn1, Dhx35, Top1, Oser1, ENSMUSG00000099632, Stk4, Ctsa, Neurl2, Pltp, Slc35h1, Zmynd8,
Arfgef2, Snai1, Gm14321, Ripor3, Gm14236, Adnp, Rtf2, LOC118568483, Rbm38, Rab22a, Ppp4r1l-ps, Osbpl2, Ythdf1, Zgpat, Arfrp1, Tcea2, Snx16, Hps3, Gyg1, Nceh1, Sec62, ENSMUSG00000097786, Phc3, Dcun1d1, ENSMUSG00000085655,
Mccc1, Mccc1os, Pgrmc2, Jade1, Naa15, Gm37170, Spart, Tsc22d2, Slc33a1, Rsrc1, Mfsd1, Tmem131l, Gatb, ENSMUSG00000085527, Lrrc71, Hdgf, 1700113A16Rik, Glmp, Pmf1, Slc25a44, Khdc4, Gm43714, Clk2, Scamp3, Gba1,
Krtcap2, Trim46, Pbxip1, Adar, Ube2q1, 4632404H12Rik, Il6ra, Gm42809, Ltap1, Ubap2l, Gm53012, Jtb, Crtc2, Dennd4b, Pip5k1a, Prpf3, Gm26594, Ca14, Rnf115, Polr3c, Pde4dip, Wars2, Nras, Bcas2, Lrig2,
ENSMUSG00000105659, Slc16a1, Ddx20, Dennd2d, 2010016I18Rik, Lamtor5, Rbm15, Ampd2, Sars1, Gpsm2, Dph5, A930005H10Rik, Extl2, Slc30a7, Lrrc39, Ptbp2, Ank2, Pla2g12a, Rpl34, Gm42997, Tet2, Gm42567, Cisd2, Slc39a8, H2az1,
ENSMUSG00000105676, Trmt10a, Mttp, Adh1, Metap1, Eif4e, Mir1956, Pkn2, 9530052C20Rik, Gm43646, Selenof, Hs2st1, Zzz3, ENSMUSG00000106024, St6galnac3, Zranb2, ENSMUSG00000105834, Depdc1a, Rab2a, Trp53inp1, Gem, Pdp1, 1700123M08Rik, Nbn, Pnisr,
Zfp292, Tzmp1, Topors, 4930509K18Rik, Nfx1, Ubap2, Galt, Vcp, Atosb, ENSMUSG00000096974, Tln1, Creb3, Zcchc7, Zbtb5, Fbxo10, Slc25a51, Trmo, Col15a1, Tex10, Pgap4, Snx30, Atp6v1g1, Kdm4c, ENSMUSG00000085482, Plin2,
Pgm1, Dynlt5, Coa7, Cc2d1b, Gm12743, Txndc12, Btf3l4, Cdkn2c, Faf1, Mknk1, Mast2, Ipp, Tesk2, Urod, Hectd3, Rnf220, Atp6v0b, Ipo13, Ybx1, Gm37817, Ppcs, Zmynd12, Foxj3, Frg2f1, Exo5,
Rlf, Ppt1, Rragc, Gm12905, Thrap3, Rbbp4, Zbtb8os, Nkain1, Epb41, ENSMUSG00000070717, Taf12, Dnajc8, Ppp1r8, Gpatch3, Hmgn2, Stmn1, ENSMUSG00000092812, Rsrp1, Rcan3, Hmgcl, Zbtb40, Hspg2, Mul1, Otud3, Tmco4,
Dnajc16, Casp9, Agtrap, Camta1, Phf13, Gm9768, Hes2, Acot7, A430005L14Rik, Prxl2b, Pex10, Nadk, Sdf4, B3galt6, Dbf4, Slc25a40, Napepld, 5031425E22Rik, Snhg26, Chpf2, Rheb, Prkag2, 2900005J15Rik, 1700096K18Rik, Paxip1,
Insig1, Gm26608, Tyms, Slc35f6, Mir5625, Khk, Cad, Mpv17, Zfp512, ENSMUSG00000106950, Babam2, Fam53a, Mxd4, Cpeb2, Fbxl5, Gm43182, Qdpr, Lap3, Med28, Lcorl, ENSMUSG00000105459, Tlr6, Wdr19, Smim14, Gm43552,
ENSMUSG00000107195, Commd8, Spata18, C78283, Snora26, Dancr, Gm43416, Srd5a3, Exoc1, Cenpc1, ENSMUSG00000106282, Uba6, Mob1b, Thap6, Rchy1, Uso1, Sdad1, Nup54, Scarb2, Ccng2, Bmp2k, Gm9484, Hnrnpd, Enoph1, Hnrnpdl,
Lin54, ENSMUSG00000088742, Mrps18c, Helq, Gm43511, Nudt9, Gm43545, Zfp644, Gm28039, Btbd8, Dr1, Dgkq, Idua, Fgfrl1, Gtpbp6, Golga3, ENSMUSG00000086247, Chek2, Hscb, Tpst2, Ung, Git2, 2210016L21Rik, Sppl3, Rnf10,
Spring1, Rnft2, Med13l, Rbm19, Plbd2, Aldh2, Gm42879, Atxn2, ENSMUSG00000105795, Psmd9, Vps33a, Vps37b, ENSMUSG00000106261, Ogfod2, ENSMUSG00000085433, Sbno1, ENSMUSG00000099144, Snrnp35, Tmed2, Ddx55, Ran, Gusb, Gtf2ird2, Gtf2ird1, Gm42882,
Eif4h, Mettl27, 9030607J07Rik, Abhd11, Gm43372, Tbl2, Srrm3, Ywhag, Orai2, Fis1, Vgf, Pop7, 9130604C24Rik, ENSMUSG00000106237, Epo, Gnb2, Spacdr, Ap4m1, Mcm7, Lamtor4, Zfp68, Gm42815, Get4, Gpr146, Chlsn,
Snx8, Eif3b, Chst12, Brat1, Ap5z1, Cyth3, Lmtk2, Bri3, Gtf3a, Gm15409, ENSMUSG00000108207, ENSMUSG00000106674, N4bp2l1, Vps50, Capza2, St7, ENSMUSG00000098567, ENSMUSG00000098767, ENSMUSG00000098874, Gm22267, Zfp800, Ccdc136, ENSMUSG00000092956, Atp6v1f, Ahcyl2,
Cep41, Lncpint, Chchd3, Slc35b4, Akr1b1, Tmem140, Cnot4, Slc37a3, Osbpl3, Skap2, Gm44077, Znrf2, Avl9, Kbtbd2, ENSMUSG00000108080, Tigd2, Kdm3a, Immt, Gm44771, Kcmf1, Nagk, Tprkb, Nat8f1, Pcbp1, 1600020E01Rik,
D6Ertd527e, Rab7, Mcm2, Tpra1, Sumf1, Bhlhe40, 0610040F04Rik, Arl8b, Thumpd3, Gm43868, Tatdn2, Washc2, 9530062K07Rik, Marchf8, Gm44957, Hnrnpf, ENSMUSG00000042087, Gm43863, Eno2, Tpi1, Cops7a, ENSMUSG00000065765, Nop2, Gapdh, Parp11,
Rhno1, Foxm1, Cdkn1b, Lockd, Gm44238, Arhgdib, Gm15767, U2af2, Gm45133, Selenow, Napa, Ccdc9, Sae1, Zc3h4, Arhgap35, Gm44589, Dact3, 9330104G04Rik, Trappc6a, Bloc1s3, Relb, Irgc, Cic, Lipe, 4732471J01Rik,
Dmac2, Bckdha, Exosc5, Egln2, Snrpa, Actmap, Coq8b, Pld3, 2310022A10Rik, Zfp607b, Fbl, ENSMUSG00000109015, Dyrk1b, Sirt2, Nfkbib, Map4k1, Eif3k, Spred3, 1700020L13Rik, Wdr62, Tmem147, Tmem147os, Pdcd2l, Pepd, Zfp507,
E130304I02Rik, AW146154, Gm20449, Akt1s1, Tbc1d17, Mir707, Scaf1, Rps11, Rpl13a, Ftl1, ENSMUSG00000110350, Bax, Sphk2, Rpl18, Odad1, Gtf2h1, Hps5, Tmem86a, Gm45474, Prmt3, Mphosph10, Mcee, Chsy1, Sema4b, Cib1,
Gdpgp1, Blm, Picalm, 2310010J17Rik, Tmem126a, Gm44907, Tmem126b, Ddias, Prcp, Alg8, Clns1a, Rsf1os2, Emsy, Uvrag, Gm45185, Xrra1, Spcs2, Lipt2, Arap1, ENSMUSG00000110239, Lamtor1, Tomt, Art5, Tpp1, Eif3f,
Rpl27a, Snora3, Akip1, Ipo7, Wee1, Swap70, Tmc5, Vps35l, ENSMUSG00000108979, Eef2k, ENSMUSG00000053081, Usp31, Gga2, Rbbp6, ENSMUSG00000108452, Spns1, Cln3, Mapk3, Sephs2, Gm44729, Zfp747, Zfp747l1, Zfp764, Bcl7c, Mir762,
Fbxl19, Orai3, Stx4a, Tial1, Sec23ip, Gm44672, Tacc2, Uros, Bccip, 9430038I01Rik, Echs1, Rnh1, Chid1, Ctsd, Mrpl23, Mrgpre, Dhcr7, Fadd, Mcoln1, Trappc5, Gm45231, Arglu1, Mir7654, Irs2, Rab20,
ENSMUSG00000096957, Gm45592, Lamp1, Tfdp1, Cfap97d2, Coprs, Fbxo25, Kat6a, Gins4, Nsd3, Gm45371, Plpbp, ENSMUSG00000091154, Brf2, Rab11fip1, Pcm1, Dctd, Tmem192, Gm45242, Slc18a1, Armc6, Sugp2, Rex1bd, Ssbp4, Gm45546,
Lsm4, Mpv17l2, Kcnn1, Bst2, Mir6769b, Hmox1, Nr3c2, Usp38, Gipc1, Pkn1, Ddx39a, Prkaca, Gm37352, Cacna1a, Trmt1, Calr, ENSMUSG00000087685, ENSMUSG00000003812, Junb, Hook2, Get3, Tnpo2, Dhps, Man2b1, Vps35,
Orc6, Adcy7, Mt2, Mt1, Nup93, Gm15890, Psme3ip1, Rspry1, Dok4, Cfap20, Slc38a7, Got2, Pdp2, B3gnt9, Zdhhc1, Atp6v0d1, ENSMUSG00000104168, Pard6a, Acd, Nfatc3, Chtf8, Wwp2, Ap1g1, Vac14, Mtss2,
Aars1, Wdr59, Cfdp1, Cmc2, Cenpn, Gcsh, Cmip, Hsbp1, Mlycd, Dnaaf1, Hsdl1, Taf1c, Usp10, ENSMUSG00000092329, 6430548M08Rik, Clmb, Map1lc3b, Gm45833, Trappc2l, Galns, Fanca, Mc1r, Agt, Fsaf1, Gnpat,
Irf2bp2, ENSMUSG00000110498, Tomm20, Gm45746, Cwf19l2, Msantd4, Cep57, ENSMUSG00000111097, Shfl, Fdx2, Gm49373, Ilf3, Qtrt1, Gm16853, Prkcsh, Odad3, Ecsit, Anln, Bbs9, Herpud2, Gm29642, Rpusd4, Sir2l1, Stt3a, Gm26787,
Msantd2, Sc5d, Tbcel, Dpagt1, Vps11, Slc37a4, Gm26306, Sik3, Usp28, Acat1, Cul5, Gm16124, Scaper, Gm7435, Hmg20a, Peak1, Commd4, Prmt2ip, Cox5a, Nptn, Hexa, Myo9a, Senp8, Tle3, ENSMUSG00000074256,
Rplp1, ENSMUSG00000094201, Hacd3, Herc1, Vps13c, Adam10, Rsl24d1, Atosa, Myo5a, Elovl5, Slc17a5, Irak1bp1, Ttk, Cep162, Syncrip, Plscr2, U2surp, Gm28424, Slc25a36, Nmnat3, Stag1, Cep63, Anapc13, Cdv3, Dnajc13,
Gm37563, Dusp7, Acy1, Parp3, Rrp9, Tex264, Rbm15b, Manf, ENSMUSG00000090207, Mapkapk3, Ifrd2, Gm16343, Gnai2, Mon1a, Ip6k1, 4930535L15Rik, Gmppb, Gpx1, Gm37401, Impdh2, Nme6, ENSMUSG00000070282, Pdcd6ip, Fbxl2, Glb1,
Tmppe, Stt3b, Xylb, Gorasp1, Ttc21a, Eif1b, D830035M03Rik, Gm26797, Lztfl1, Usp27x, Gm14379, Ccdc22, Gm36995, Rbm3, Rbm3os, Atp6ap2, Usp9x, Ddx3x, Kdm6a, Gm14636, Elk1, Uxt, A230072C01Rik, Steep1, Cul4b,
Utp14a, Slc25a14, Enox2, Firre, Mospd1, Ints6l, Fmr1, ENSMUSG00000098736, Mtm1, Vma21, Renbp, Atp6ap1, Fam50a, ENSMUSG00000015290, Slc10a3, Gk, Msn, Ercc6l, Rlim, Magt1, Atp7a, Chm, Timm8a1, Gla, Hnrnph2,
Armcx6, Armcx3, Armcx2, Tceal8, Tceal9, Bex3, Morf4l2, Tsc22d3, Gnl3l, Tsr2, Prdx4, Txlng, Ap1s2, Fancb, Mospd2, Xkr9, Jph1, Ptp4a1, Eif5b, Txndc9, Gm37863, Satb2, Tuba4a, Mir8096, Ube2f,
Klhl30, Ilkap, Otos, Steap3, Nuak2, Plekha6, Ppfia4, Nav1, Tmem9, Gm4258, Ptgs2, Ptgs2os, Npl, Prdx6, Slc19a2, Creg1, Igsf8, Tagln2, Rgs7, ENSMUSG00000103367, Ephx1, Cnksr3, ENSMUSG00000111165, Plagl1, Ltv1,
Calhm6, Fam229b, Ccn6, ENSMUSG00000111055, Mtres1, ENSMUSG00000111377, Lin28b, Gm47017, Rps19-ps10, Gm36750, Sar1a, ENSMUSG00000112581, Gm18777, Reep3, Zfp365, Rhobtb1, Mif, Slc19a1, Itgb2, Palm, Gm15124, Gm15123, Sppl2b, Mfsd12, Zfp938,
Tdg, Txnrd1, Gm38560, Aldh1l2, Cry1, Hsp90b1, ENSMUSG00000092686, Washc3, Gnptab, Arl1, Gm4925, ENSMUSG00000117008, Pawr, Ifngas1, ENSMUSG00000112716, Mirlet7i, ENSMUSG00000112237, Gm47972, Mbd6, ENSMUSG00000092593, Ddit3, ENSMUSG00000092384, LOC139637967, Pa2g4, Osbp2,
Pes1, Ap1b1, B3gnt2, ENSMUSG00000086439, Stc2, ENSMUSG00000092889, ENSMUSG00000086686, Mgat1, Faxdc2, Alkbh5, Map2k3, Map2k3os, Specc1, Trim16, ENSMUSG00000082550, Rab34, Tmem97, Lgals9, Wsb1, ENSMUSG00000081828, Pex12, Ppm1d, Bcas3os2, Pdk2, Slc35b1,
Gm29477, ENSMUSG00000085578, 4833417C18Rik, Hoxb6, Hoxb3os, Cdk5rap3, D030028A08Rik, Mrpl45, Pcgf2, B230217C12Rik, Mir7116, Nsf, Tanc2, Abca8b, Kcnj2, Sphk1, Sphkos, St6galnac1, Aatk, Pum2, Gm36495, Grhl1, Gm25408, Sypl1, Ahr,
Gm48236, Etv1, Ifrd1, Gm7008, Mir1938, Nubpl, Egln3, Mir681, Slc38a6, Wdr89, Sgpp1, Esr2, Vti1b, Acot6, Acyp1, Zc2hc1c, Flvcr2, Galc, Gm47439, 4930474N09Rik, Ccdc88c, Gm15996, Tmem179, Gm48838, Klf6,
Lgals8, Gpr137b, H2bc12, H2ac12, ENSMUSG00000104608, ENSMUSG00000113216, Gm22126, Fars2, Lyrm4, Txndc5, ENSMUSG00000114638, Slc35b3, ENSMUSG00000096932, Ptpdc1, Gm2762, Grk6, Idnk, Gm48295, 4930528D03Rik, Fbp2, Ctsl, Zfp459, Zfp738, Fastkd3, Mtrr,
ENSMUSG00000089827, 9330111N05Rik, Gm4211, Polr3g, Mblac2, Tmem167, Xrcc4, Homer1, Wdr41, Lncenc1, Cwc27, Srek1ip1, Ercc8, Ndufaf2, Pde4d, Plk2, Ankrd55, Ppif, Arhgef3, Uqcc5, Phf7, Bap1, Wapl, ENSMUSG00000115007, Tspan14,
Zfp219, Gm49086, Acin1, Ngdn, ENSMUSG00000100162, Rabggta, Gm8971, Trim35, ENSMUSG00000115085, Dgkh, Klf12, Gm31072, 1700100I10Rik, Cplane1, Rai14, 4930556M19Rik, Gm41271, Dap, Laptm4b, Rpl30, ENSMUSG00000115685, Zhx2, Trib1, Gm48947, ENSMUSG00000093387,
ENSMUSG00000115693, Gm29517, Gfus, C030006K11Rik, Rpl8, Tst, Tmprss6, ENSMUSG00000116125, Tnfrsf13c, Septin3, Naga, Ndufa6, Gm46495, Gramd4, Slc38a1, Endou, Tmbim6, Gm49474, Acvr1b, Gm49501, Gm15835, Mgrn1, Litaf, Mapk1, Parl,
Mir7680, Bcl6, Gm37419, 4632428C04Rik, Dynlt2b, Slc51a, Cep97, ENSMUSG00000102101, Chmp2b, Hemk2, Hunk, Cryzl1, Ezr, ENSMUSG00000023809, Cep43, 6530411M01Rik, ENSMUSG00000085705, Tcte2, Afdn, Gm49936, Riok2, Gm53028, Zfp677, Zfp947, Zfp946,
Ube2i, Sox8, Cerox1, Rab11fip3, Btbd9, Gm50240, Gm38099, Brd4, Treml1, Plin3, Gm49932, Tgif1, ENSMUSG00000117315, Nlrc4, Cebpz, Ndufaf7, Hrh4, Garem1, Pkd2l2, Kdm3b, Gramd2b, Tcof1, Pdgfrb, Pcyox1l, Gm50368,
Me2, Lipg, Ier3ip1, ENSMUSG00000117732, Ndufv1, ENSMUSG00000084742, Rps6ka4, Otub1, Rcor2, Polr2g, Gm50343, Prune2, ENSMUSG00000118047, Sgms1, Sgms1os1, Rnls, Lipn, Gm50239, Hps6, Gsto1, Cfap58, 1700054A03Rik, 1700001K23Rik, ENSMUSG00000097636, Gm38348,
Usp6nl, ENSMUSG00000118578, ENSMUSG00000075534, Gm37520, ENSMUSG00000099246, Rsu1, Gm13270, Stam, Stamos, Sohlh1, Pierce1, Ralgds, Ntng2, 6530402F18Rik, Endog, Ciz1, Ttc16, Ptrh1, ENSMUSG00000108210, Rbm43, Cytip, Cobll1, ENSMUSG00000086881, Nfe2l2, E030042O20Rik,
Fam171b, Clp1, Dgkz, D930015M05Rik, Slc35c1, Gm13792, ENSMUSG00000083009, Ttc17, ENSMUSG00000085417, Nop10, Serf2, Myef2, Fkbp1a, ENSMUSG00000087433, Srxn1, Plcg1, Gm11454, Kcns1, Sdc4, Wfdc6a, Elmo2, Gnas, Lama5, Trim55, Gm26040,
Eif5a2, 1700112D23Rik, Pik3ca, Mir7009, Anxa5, 1810062G17Rik, Bbs7, 1700017G19Rik, Intu, Platr4, Elf2, Gm25919, 4930402C01Rik, Nmd3, Fnip2, 4930589L23Rik, Tmem144, Sh3d19, Dclk2, Cct3, Tsacc, Mir7011, Ubqln4, Lamtor2, Msto1,
Gm8969, S100a6, Cgn, Bnipl, Cers2, ENSMUSG00000093424, Ciart, Gstm1, Camk2d, Gm42514, Lef1, Lef1os1, Bdh2, Gm43428, Clca3a1, ENSMUSG00000084343, 4930482G09Rik, Tmem68, Tgs1, Gm26436, ENSMUSG00000085295, Nsmaf, Ndufaf6, Gm11903, Rpp25l,
Sigmar1, ENSMUSG00000085351, Clta, Tmem38b, Slc31a2, Tlr4, Megf9, ENSMUSG00000087540, 0610043K17Rik, Usp24, Ttc39a, Ttc39aos1, 4930522H14Rik, Atpaf1, 9530034E10Rik, Elovl1, Ebna1bp2, Cfap57, Zfp691, ENSMUSG00000080615, Rcc1, ENSMUSG00000066178, Eif4g3, Mrto4, Emc1,
Gm21969, Gm13074, Plekhg5, Smim1, Cfap74, Plekhn1, Phtf2, Tmem60, Psmc2, Dnajc2, ENSMUSG00000105987, Gm55895, Tmub1, ENSMUSG00000105858, Galnt11, ENSMUSG00000054116, Garem2, 3110082J24Rik, Slc5a6, Atraid, Plb1, ENSMUSG00000097271, Fam193a, Gm15650, Ppargc1a,
Dthd1, 5830416I19Rik, C030018K13Rik, Klf3, ENSMUSG00000097640, ENSMUSG00000106205, Rfc1, 1700126H18Rik, Rufy3, Adamts3, Btc, Fras1, Cfap299, Pigg, Gm43081, ENSMUSG00000104576, Lhfpl7, Selplg, Pxn, Wsb2, Gm10390, ENSMUSG00000080412, Rasal1, Gm15749, Ccdc63,
Pptc7, Gm44574, Gm43661, Tmem248, Gm6598, Wbscr25, Ache, Gm42456, Gm43012, Zfand2a, Mafk, Radil, Actb, Ocm, Gm42791, 5930430L01Rik, Stard13, Smim30, 1110019D14Rik, Fam3c, Arf5, Gm26021, Gm43800, Zfp777, ENSMUSG00000092928,
Repin1, Gm44965, Snx10, Hoxa1, Hotairm1, ENSMUSG00000098537, Gm24230, Smarcad1, Tet3, Pcyox1, Tmem43, Chchd4, Suclg2, Tmf1, Camk1, Gm26982, Mir7660, Ninj2, C1rl, Ltbr, ENSMUSG00000107728, Atf7ip, Gm44140, Pyroxd1, Gm43909,
Ccdc91, ENSMUSG00000072660, Epn1, Trim28, Calm3, Mill2, Rtn2, Plaur, ENSMUSG00000084974, Akt2, Timm50, Sipa1l3, Gm26920, Zfp566, Psenen, U2af1l4, Gm49396, Usf2, ENSMUSG00000097750, Gm30684, Fcgrt, ENSMUSG00000076036, Dbp, Misfa, Fancf,
Igf1r, Platr32, Efl1, Saxo2, Pcf11, P2ry2, Xntrpc, Xndc1, Fhip1b, Gm44652, Thumpd1, Polr3e, Aqp8, ENSMUSG00000108382, Cdipt, Mir3103, ENSMUSG00000108858, Lhpp, Fgfr2, Ctbp2, Irf7, Slc25a22, Pnpla6, Rprl3, Tnfsf13b,
Champ1, Smim19, Slc20a2, Plat, Gpat4, ENSMUSG00000103925, Dusp26, Saraf, Ppp1r3b, Gm45469, Mfhas1, Lonrf1, Sap30, Rab3a, Ifi30, ENSMUSG00000110575, Unc13a, Zfp709, Calr3, 1700030K09Rik, Tom1, Gm45822, D8Ertd738e, Rtbdn, ENSMUSG00000109706,
Snx20, Gm45640, Nlrc5, ENSMUSG00000097194, Cmtm3, Slc9a5, Psmb10, Vps4a, Gm16208, Pdf, Gabarapl2, Plcg2, Cyba, Arv1, Ttc13, Gm26759, Gm26397, Gm32856, ENSMUSG00000059658, Zfp317, S1pr2, Icam5, Pde4a, Kank2, Swsap1,
St3gal4, 4930581F22Rik, Dcps, Chek1, Oaf, Cd3d, Rexo2, Poglut3, Skic8, Nrg4, Tmem266, Gm37842, Gm47271, Fem1b, Spg21, Rora, Mir3109, Nedd4, Gm2109, Elovl4, Plscr1, Mir6386, Msl2, 4932413F04Rik, Gm29154,
Naa80, Slc38a3, Scn5a, 5830454E08Rik, Tmem42, Gm9856, Gm49323, Tbc1d25, Bcor, Dock11, Bcorl1, F8, Fundc2, Dxz4, Igbp1, Jpx, ENSMUSG00000099189, Pbdc1, Armcx4, B230119M05Rik, Tceal1, Fam120c, A230072E10Rik, Kantr, Rragb,
Gpm6b, Mcm3, Gm19028, ENSMUSG00000102093, Gm38049, Neurl3, ENSMUSG00000102676, Gm29157, Tmeff2, Ccdc150, Coq10b, ENSMUSG00000103030, ENSMUSG00000100372, Aox4, ENSMUSG00000089822, Bzw1, Trak2, Tmem237, Als2, Gm11599, Fastkd2, Mdh1b, Gm37181, Kansl1l, Lancl1,
Gm29358, Zfp142, Bcs1l, ENSMUSG00000093155, Epha4, Gm28386, 2310015K22Rik, Irs1, Gpr55, Nucleolin, ENSMUSG00000073627, Efhd1os, Usp40, Gbx2, Asb18, Ackr3, Gin1, Ppip5k2, Bcl2, Sctr, En1, Slc35f5, Gpr39, Klhdc8a, Mir1231,
ENSMUSG00000097448, Gm37777, Uchl5, Ro60, Gm29170, Ivns1abp, ENSMUSG00000100954, Gm46246, Axdnd1, Gm22357, Gm50452, Snord80, Snord78, Gm22489, Gm23212, ENSMUSG00000105780, ENSMUSG00000089353, 2810442N19Rik, Mir214, Gm20743, Gm37469, Ildr2, Mgst3, Gm37502, Fcrlb,
Mpz, Sdhc, Arhgap30, Alyref2, ENSMUSG00000091993, ENSMUSG00000094668, Pea15a, ENSMUSG00000101746, Cdc42bpa, Coq8a, Gm37800, Hlx, Lyplal1, Ptpn14, Vash2, Batf3, Gm10516, Gm37055, ENSMUSG00000094131, Sertad4, Sash1, Phactr2, Aig1, Gm37299, Txlnb,
Gm48546, Rps2-ps3, Sgk1, Mir7663, Vnn1, Rsph4a, Rev3l, Smpd2, Ppil6, ENSMUSG00000085666, Lims1, Dnajb12, Eif4ebp2, Gm31763, Ccdc6, Bicc1, ENSMUSG00000112168, Derl3, ENSMUSG00000112662, Fstl3, Arhgap45, ENSMUSG00000083808, Nmrk2, Mir6913, Smim44,
Gm10778, BC024063, Chst11, Syn3, 1810014B01Rik, Ttc41, Gm48195, Slc17a8, Slc25a3, Eea1, Poc1b, Alx1, Slc6a15, Gm23105, Bbs10, Grip1os1, Irak3, Hmga2, Lrig3, Stac3, Coxfa4l2, Rbms2, Cd63, Gm31793, Mtmr3,
Zmiz2, Ppia, Zpbp, Gm12050, Ppp4r3b, ENSMUSG00000086725, Stk10, ENSMUSG00000085240, Nudcd2, Hmmr, C1qtnf2, Pwwp2a, Irgm1, ENSMUSG00000085564, Slc36a3os, Mir7652, ENSMUSG00000086460, Or2t50-ps1, Trim17, H2ac25, H2bc26, ENSMUSG00000106175, Wnt9a, ENSMUSG00000085551, Sack1g
